GO term: regulation of intrinsic apoptotic signaling pathway in response to DNA damage by p53 class mediator
Species: Danio rerio
Database: Gene Ontology annotations
Description: Any process that modulates the frequency, rate or extent of intrinsic apoptotic signaling pathway in response to DNA damage by p53 class mediator.
Identifier: GO:1902165
Parent terms: is a regulation of intrinsic apoptotic signaling pathway in response to DNA damage; is a regulation of intrinsic apoptotic signaling pathway by p53 class mediator
Regulates: regulates intrinsic apoptotic signaling pathway in response to DNA damage by p53 class mediator
Aspect: biological process
Evidence codes: IMP mutant phenotype

Genes annotated directly (1):
- topbp1 (DNA topoisomerase II binding protein 1): acts upstream of or within, IMP PMID:26131719
